Organism: Dictyostelium discoideum
Source: Gene Ontology annotations
Aspect: biological process
Evidence codes: IBA biological aspect of ancestor; IEA electronic annotation; IMP mutant phenotype

Genes annotated directly (5):
- ctnA (component of the counting factor complex): involved in, IMP PMID:16606621
- DDB_G0281523 (hypothetical protein): involved in, IEA
- glk (hypothetical protein): involved in, IEA
- gpi (glucose-6-phosphate isomerase): involved in, IBA
- smlA (hypothetical protein): acts upstream of or within, IMP PMID:16606621

Further genes annotated to more specific terms (9):
- rpiA (ribose-5-phosphate isomerase)
- g6pd-1 (glucose 6-phosphate-1-dehydrogenase)
- pgl (hypothetical protein)
- tkt-1 (hypothetical protein)
- rpe (ribulose phosphate 3-epimerase)
- g6pd-2 (glucose 6-phosphate-1-dehydrogenase)
- tkt-2 (hypothetical protein)
- tal (hypothetical protein)
- gnd (6-phosphogluconate dehydrogenase)

GO term: glucose 6-phosphate metabolic process
The chemical reactions and pathways involving glucose 6-phosphate, a monophosphorylated derivative of glucose with the phosphate group attached to C-6.
Identifier: GO:0051156
Synonyms: glucose 6-phosphate metabolism
Parent terms: is a organophosphate metabolic process; is a carbohydrate derivative metabolic process
Child terms with annotated genes: pentose-phosphate shunt (9)
